ETV2 (ETS variant transcription factor 2)
Homo sapiens, ChEA3 tissue library, prostate

Content: genes co-expressed with the factor in samples of this tissue

Co-expressed genes (300):
YIF1B, MAGEA6, MAGEA3, CSAG1, SLC25A10, PCCB, ZNF511, MAGEA2, MAGEA12, MESP2, MTCH2, ECHS1, SLC25A11, PIERCE1, F12, AP1S1, JPT1, FAM174C, LAGE3, CLDND2, SLC39A3, PRDM12, RP5-1028K7.3, HMBS, DDT,
OXLD1, COX5A, DDX28, PODXL2, YWHAE, C1QBP, ANTKMT, UQCRFS1, TST, RPA1, MRPL49, CDK5, ZNHIT2, C19orf73, MPDU1, SHBG, ADCK2, SMIM45, SURF1, EMC6, NEIL2, GALR2, MRPL12, MRPL57, CBX8,
GAMT, NT5C3B, EID1, AIMP2, CSAG4, MCAT, RP11-178C3.1, CYREN, ZNF232, DOLK, MLX, RPL22L1, DLL3, RPP25L, EID2, NUDT8, RGS9BP, SDHAF1, TOMM22, GCAT, RUVBL1, TLE6, SMKR1, R3HCC1, HINT2,
NDUFB4, PRDX2, PEX16, MRM3, TIGD3, SCAND1, RP11-266L9.4, PIGW, GSC, ALOX15, AIF1L, AP1M2, PYCR1, IGHV3-38, VPS25, MRPL38, MAGEF1, ECH1, MRPL40, COA4, MB, NIPSNAP1, MDH2, SNRNP25, AC018755.16,
SHMT1, SMG8, MRPS12, PNMA6A, ARPIN-AP3S2, TMX2, STK32C, GARIN5A, TTLL12, ALDH18A1, UFSP1, ODAD3, POLD2, NSMCE3, MTFR1, NDUFS3, HSD17B10, COPS3, RSPH14, ZNF287, TMEM106C, C11orf98, PARD6A, EEF2, MRPL37,
TAFA4, AHCY, TRUB1, HSD17B8, ATP5F1C, ENDOG, UQCR11, ACOT2, GSR, ACY1, FARSA, MRPL45, REPIN1, ATP5F1B, AIFM1, NDUFAB1, TLCD1, MRPL51, PEX12, HNRNPL, CSAG3, ISOC2, PRPS1, YARS2, HNRNPF,
ETFA, IGHV1OR15-6, WRAP53, ELL3, RPL27, CMBL, PDXP, EEFSEC, PRMT6, MRPL58, PEX11G, ZBTB42, RPS19BP1, GET3, SWI5, HDHD5, CLPP, IL17D, MRPL41, NCBP2AS2, UBL4A, MRPL16, DCTPP1, GID8, EIF4A1,
NHLRC4, DGCR6L, IMP3, UQCC4, KRT10-AS1, RAB5C, EEF1G, GSS, DOLPP1, FRAT2, ATIC, AC007325.4, PRDX3, ALG1, NDUFB10, TXN2, ABCC6P2, TXNL4A, DDX49, TSFM, POLRMTP1, EIF3K, ATP6V1F, RCC1L, NDUFA8,
FADS2, COX8A, GLE1, ALDH1B1, MRPL17, SDHAF3, RRAGA, ELAVL1, LHX2, IFNL3P1, PNPO, MPP2, SMARCD2, GTF2E1, EN2, ATP5MF-PTCD1, PRSS36, P3H4, MAGEA2B, CCDC167, FBXW9, INTS5, WNT10B, MMP15, SPG21,
LSM4, RPL7A, SAC3D1, FKBPL, RDM1, MAGEA1, TMEM183A, DCUN1D5, PDX1, CDK5R1, PNMA6B, MARS2, COPZ1, TMEM187, HDDC3, NAXE, SLC25A1P5, SLC25A5, MIF, ECI1, THAP8, CCDC177, TAF9, POLDIP2, HPR,
NKIRAS2, CBX2, SCO2, MID1IP1, RMI1, DLAT, LYSMD2, ERAL1, NDUFAF8, FMC1, GCHFR, MRPS16, RMDN3, NUDT16L1, NRL, MRPS27, PEX5, CCNE1, SNAPC2, APRT, MBLAC2, MRPL15, THAP10, RPL26L1, POMP,
NAA38, HOXC13, MIEF1, RTL6, ARF5, PDCD2L, KARS1, ACADS, TIMMDC1, PSMD3, MRPS33, H2AZ1, RNF113A, ATP6V0E2, NLRP2, NDN, RPL19, ECHDC3, NHP2, MOSPD3, EPHX1, DPCD, GPAM, CKMT1B, RPL23
